Compound: amoxapine
Species: Homo sapiens
Database: DSigDB
Evidence: PubChem bioassay activity

Targets (16):
- ABCB1 (ATP binding cassette subfamily B member 1)
- CYP19A1 (cytochrome P450 family 19 subfamily A member 1): Potency 17.2289 uM
- CYP1A2 (cytochrome P450 family 1 subfamily A member 2)
- CYP2D6 (cytochrome P450 family 2 subfamily D member 6 (gene/pseudogene)): Potency 3.9811 uM
- DRD1 (dopamine receptor D1): Potency 1.2589 uM
- DRD2 (dopamine receptor D2)
- DRD3 (dopamine receptor D3)
- ESR1 (estrogen receptor 1): Potency 11.8832 uM; ER Potency (uM) 20.3361 uM
- HTR6 (5-hydroxytryptamine receptor 6)
- HTT (huntingtin)
- KCNH2 (potassium voltage-gated channel subfamily H member 2): Potency 10.0 uM
- NR3C1 (nuclear receptor subfamily 3 group C member 1): Potency 18.9959 uM
- TDP1 (tyrosyl-DNA phosphodiesterase 1): Potency 7.3078 uM; Potency 14.581 uM
- THPO (thrombopoietin): Potency 10.0 uM
- TP53 (tumor protein p53): Potency 12.5893 uM
- VDR (vitamin D receptor): Potency 50.1187 uM
